Cell type: Antigen presentation cancer-associated fibroblast, Breast, Breast Cancer
Species: Homo sapiens
Database: CellMarker 2.0
Papers: A single-cell and spatially resolved atlas of human breast cancers. Nature genetics 2021 (PMID 34493872)
Tissue: Breast
Condition: Breast Cancer

Marker genes (3):
- CLU (clusterin): experiment (PMID 34493872)
- CAV1 (caveolin 1): experiment (PMID 34493872)
- CD74 (CD74 molecule): experiment (PMID 34493872)
